GTP cyclohydrolase activity
Schizosaccharomyces pombe, Gene Ontology annotations

Catalysis of the hydrolysis of the imidazole ring of GTP, releasing formate. Two C-N bonds are hydrolyzed and the pentase unit is isomerized.

Identifier: GO:0003933
Parent terms: is a cyclohydrolase activity
Child terms with annotated genes: GTP cyclohydrolase I activity (1); GTP cyclohydrolase II activity (2)
Aspect: molecular function
Evidence codes: TAS traceable author statement

Shown not to apply (1):
- SPOM_SPCC126.12 (NGG1 interacting factor 3 family protein): enables, TAS PMID:34572495

Further genes annotated to more specific terms (3):
- urg1 (GTP cyclohydrolase II)
- rib1 (GTP cyclohydrolase)
- fol2 (GTP cyclohydrolase)
